Organism: Macaca mulatta
Source: Gene Ontology annotations
Aspect: biological process
Evidence codes: IEA electronic annotation

Genes annotated directly (2):
- ALOX15 (arachidonate 15-lipoxygenase): involved in, IEA
- SHPK (sedoheptulokinase): involved in, IEA

Further genes annotated to more specific terms (7):
- IL13 (interleukin 13)
- STAT6 (signal transducer and activator of transcription 6)
- IL4R (interleukin 4 receptor)
- IL13RA2 (interleukin 13 receptor subunit alpha 2)
- JAK1 (Janus kinase 1)
- SDK2 (sidekick cell adhesion molecule 2)
- IL13RA1 (interleukin 13 receptor subunit alpha 1)

GO term: cellular response to interleukin-13
Any process that results in a change in state or activity of a cell (in terms of movement, secretion, enzyme production, gene expression, etc.) as a result of an interleukin-13 stimulus.
Identifier: GO:0035963
Synonyms: cellular response to IL-13
Parent terms: is a response to interleukin-13; is a cellular response to cytokine stimulus
Child terms with annotated genes: interleukin-13-mediated signaling pathway (7)
